fibrillin
Homo sapiens, Harmonizome dataset GeneRIF Biological Term Annotations

Set type: biological term
Association: gene-biological term associations from literature-supported statements describing functions of genes
Measurement: association by literature curation

Genes (14):
- CASP3 (caspase 3)
- CCN3 (cellular communication network factor 3)
- ELN (elastin)
- FBN1 (fibrillin 1)
- FBN2 (fibrillin 2)
- FBN3 (fibrillin 3)
- ITGAV (integrin subunit alpha V)
- ITGB3 (integrin subunit beta 3)
- LTBP1 (latent transforming growth factor beta binding protein 1)
- MMP12 (matrix metallopeptidase 12)
- RLN2 (relaxin 2)
- TGFB1 (transforming growth factor beta 1)
- TGFB2 (transforming growth factor beta 2)
- TGFB3 (transforming growth factor beta 3)
